# neuropeptide receptor binding (GO:0071855)

Organism: Caenorhabditis elegans
Source: WormEnrichr library GO Molecular Function 2018
Set type: genes annotated to a Gene Ontology molecular function

Genes (11):
- flp-1 (SQPNFLRF-amide)
- flp-11 (SPLDEEDFAPESPLQ-amide)
- flp-13 (SPSAVPLIRF-amide)
- flp-18 (SVPGVLRF-amide 3)
- flp-21 (GLGPRPLRF-amide)
- flp-22 (SPSAKWMRF-amide 3)
- flp-7 (TPMQRSSMVRF-amide 2)
- flp-9 (KPSFVRF-amide 2)
- nlp-12 (Neuropeptide-Like Protein)
- nlp-29 (QWGYGGY-amide)
- nlp-40 (Peptide P4)
